glutathione peroxidase activity
Mus musculus, Gene Ontology annotations

Catalysis of the reaction: 2 glutathione + H2O2 = oxidized glutathione + 2 H2O.

Identifier: GO:0004602
Parent terms: is a peroxidase activity
Aspect: molecular function
Evidence codes: EXP inferred from experiment; IBA biological aspect of ancestor; IDA direct assay; IEA electronic annotation; IMP mutant phenotype; ISO sequence orthology; ISS sequence or structural similarity

Genes annotated directly (17):
- Alox5ap (arachidonate 5-lipoxygenase activating protein): enables, IBA
- Cp (ceruloplasmin): enables, IEA; ISS; ISO
- Gpx1 (glutathione peroxidase 1): enables, IMP PMID:10490281; IMP PMID:10754271; IMP (occurs in brain) PMID:10915565; IMP (occurs in jejunum) PMID:10915653; 28 more
- Gpx2 (glutathione peroxidase 2): enables, IMP (occurs in jejunum) PMID:11518697; IMP (occurs in colon) PMID:11518697; IMP (occurs in ileum) PMID:11518697; IMP (occurs in ileum) PMID:12751789; 5 more
- Gpx3 (glutathione peroxidase 3): enables, IDA PMID:10617683; IEA; ISS; IBA; 1 more
- Gpx4 (glutathione peroxidase 4): enables, IDA PMID:11344099; EXP PMID:12566075; IDA (occurs in forebrain) PMID:19890015; IEA; 3 more
- Gpx5 (glutathione peroxidase 5): enables, IEA; IBA
- Gpx6 (glutathione peroxidase 6): enables, IEA; IBA
- Gpx7 (glutathione peroxidase 7): enables, IEA
- Gpx8 (glutathione peroxidase 8 (putative)): enables, IEA
- Gstk1 (glutathione S-transferase kappa 1): enables, IDA PMID:12720545; IEA; IBA; ISO
- Gstm7 (glutathione S-transferase, mu 7): enables, IEA; ISO
- Gstt1 (glutathione S-transferase, theta 1): enables, ISO; IEA
- Ltc4s (leukotriene C4 synthase): enables, IBA
- Mgst2 (microsomal glutathione S-transferase 2): enables, ISS; IBA; ISO; IEA
- Mgst3 (microsomal glutathione S-transferase 3): enables, IBA; ISO; IEA
- Ptges (prostaglandin E synthase): enables, ISS; IEA; ISO

Genes annotated directly: enables, ISO (12):
Gstt2, Gstp3, Gsta5, Prdx6b, Gstp1, Gsta1, Gstm5, Prdx6, Gsta2, Mgst1, Gsta3, Gstp2
